Organism: Homo sapiens
Source: Enrichr library lncHUB lncRNA Co-Expression
Set type: genes whose expression correlates most with the named gene across public RNA-seq samples
Resource: https://amp.pharm.mssm.edu/lnchub/

Genes (100):
- PIANP (PILR alpha associated neural protein)
- CACNG7 (calcium voltage-gated channel auxiliary subunit gamma 7)
- PNMA8C (PNMA family member 8C)
- TCEAL2 (transcription elongation factor A like 2)
- CAMTA1 (calmodulin binding transcription activator 1)
- HEPACAM (hepatic and glial cell adhesion molecule)
- FAM181B (family with sequence similarity 181 member B)
- NCAM1 (neural cell adhesion molecule 1)
- SIRT2 (sirtuin 2)
- RTL8C (retrotransposon Gag like 8C)
- ZNF843 (zinc finger protein 843)
- SAMD14 (sterile alpha motif domain containing 14)
- TMEM59L (transmembrane protein 59 like)
- MAPK8IP1 (mitogen-activated protein kinase 8 interacting protein 1)
- CDKL3 (cyclin dependent kinase like 3)
- FEZ1 (fasciculation and elongation protein zeta 1)
- CLIP3 (CAP-Gly domain containing linker protein 3)
- BBS2 (Bardet-Biedl syndrome 2)
- NAP1L3 (nucleosome assembly protein 1 like 3)
- TSPAN7 (tetraspanin 7)
- PURG (purine rich element binding protein G)
- HEPN1 (hepatocellular carcinoma, down-regulated 1)
- METRN (meteorin, glial cell differentiation regulator)
- PDZD9 (PDZ domain containing 9)
- GPM6A (glycoprotein M6A)
- ACYP2 (acylphosphatase 2)
- IGIP (IgA inducing protein)
- DLG4 (discs large MAGUK scaffold protein 4)
- DNAJC18 (DnaJ heat shock protein family (Hsp40) member C18)
- SPACDR (sperm acrosome developmental regulator)
- ICA1L (islet cell autoantigen 1 like)
- BEX3 (brain expressed X-linked 3)
- FBXO44 (F-box protein 44)
- CA11 (carbonic anhydrase 11 (inactive))
- STMN4 (stathmin 4)
- TMOD2 (tropomodulin 2)
- NLGN2 (neuroligin 2)
- LRRC4B (leucine rich repeat containing 4B)
- APBB1 (amyloid beta precursor protein binding family B member 1)
- ZBED11 (zinc finger BED-type containing 11)
- GCSH (glycine cleavage system protein H)
- ALDOC (aldolase, fructose-bisphosphate C)
- TLCD5 (TLC domain containing 5)
- SLC45A1 (solute carrier family 45 member 1)
- APBA2 (amyloid beta precursor protein binding family A member 2)
- JAM2 (junctional adhesion molecule 2)
- TMEM240 (transmembrane protein 240)
- CRTC1 (CREB regulated transcription coactivator 1)
- BMERB1 (bMERB domain containing 1)
- SYT11 (synaptotagmin 11)
- SMIM45 (small integral membrane protein 45)
- TTYH1 (tweety family member 1)
- MIR9-1HG (MIR9-1 host gene)
- PCDHGA8 (protocadherin gamma subfamily A, 8)
- THRA (thyroid hormone receptor alpha)
- RTN3 (reticulon 3)
- NMB (neuromedin B)
- RAB41 (RAB41, member RAS oncogene family)
- ADCY2 (adenylate cyclase 2)
- PEA15 (proliferation and apoptosis adaptor protein 15)
- GNAO1 (G protein subunit alpha o1)
- HSD11B1L (hydroxysteroid 11-beta dehydrogenase 1 like)
- ATPAF1 (ATP synthase mitochondrial F1 complex assembly factor 1)
- TCEA2 (transcription elongation factor A2)
- SERP2 (stress associated endoplasmic reticulum protein family member 2)
- VAMP2 (vesicle associated membrane protein 2)
- BEX4 (brain expressed X-linked 4)
- SCHIP1 (schwannomin interacting protein 1)
- FAM229B (family with sequence similarity 229 member B)
- RFTN2 (raftlin family member 2)
- CASTOR3P (CASTOR family member 3, pseudogene)
- NKAIN4 (sodium/potassium transporting ATPase interacting 4)
- TSC22D4 (TSC22 domain family member 4)
- PPP2R2B (protein phosphatase 2 regulatory subunit Bbeta)
- GPRC5B (G protein-coupled receptor class C group 5 member B)
- RAB11B (RAB11B, member RAS oncogene family)
- SMARCD3 (SWI/SNF related BAF chromatin remodeling complex subunit D3)
- GDI1 (GDP dissociation inhibitor 1)
- GABARAPL2 (GABA type A receptor associated protein like 2)
- ID4 (inhibitor of DNA binding 4)
- QKI (QKI, KH domain containing RNA binding)
- EID2B (EP300 interacting inhibitor of differentiation 2B)
- PINK1 (PTEN induced kinase 1)
- COA5 (cytochrome c oxidase assembly factor 5)
- DCAKD (dephospho-CoA kinase domain containing)
- GPR162 (G protein-coupled receptor 162)
- RASL10A (RAS like family 10 member A)
- PPP1R3F (protein phosphatase 1 regulatory subunit 3F)
- CDH20 (cadherin 20)
- BRD3OS (BRD3 opposite strand)
- NDRG2 (NDRG family member 2)
- POU6F1 (POU class 6 homeobox 1)
- CNRIP1 (cannabinoid receptor interacting protein 1)
- RUFY3 (RUN and FYVE domain containing 3)
- ATP6V1G2 (ATPase H+ transporting V1 subunit G2)
- FMN2 (formin 2)
- REEP2 (receptor accessory protein 2)
- IQCK (IQ motif containing K)
- CTNND2 (catenin delta 2)
- NOVA2 (NOVA alternative splicing regulator 2)

Gene set: LINC02634
